PMC6988322 F5
Homo sapiens, Enrichr library PFOCR Pathways 2023

Study: PMC6988322
Set type: genes read from a pathway figure of a published paper
Resource: https://pfocr.wikipathways.org/

Genes (9):
- CP (ceruloplasmin)
- CREBBP (CREB binding lysine acetyltransferase)
- EP300 (EP300 lysine acetyltransferase)
- NR3C1 (nuclear receptor subfamily 3 group C member 1)
- SGK1 (serum/glucocorticoid regulated kinase 1)
- SMARCA4 (SWI/SNF related BAF chromatin remodeling complex subunit ATPase 4)
- SMARCC1 (SWI/SNF related BAF chromatin remodeling complex subunit C1)
- SMARCC2 (SWI/SNF related BAF chromatin remodeling complex subunit C2)
- SMARCD1 (SWI/SNF related BAF chromatin remodeling complex subunit D1)
